Gastrointestinal Neoplasms
Homo sapiens, Comparative Toxicogenomics Database

Identifier: MESH:D005770

Marker or mechanism genes (3):
- APC (APC regulator of Wnt signaling pathway): PMID 21297660
- ERBB2 (erb-b2 receptor tyrosine kinase 2): PMID 21673877
- HIC1 (HIC ZBTB transcriptional repressor 1): PMID 21297660

Therapeutic target genes (1):
- GDF15 (growth differentiation factor 15): PMID 24440808
